pituitary gland disease
Caenorhabditis elegans, Alliance of Genome Resources disease annotations

An endocrine system disease that is located in the pituitary gland.

Identifier: DOID:53
Synonyms: Adenohypophyseal Disease; adenohypophyseal diseases; Anterior Pituitary Disease; anterior pituitary diseases; Hypophyseal Disorder; hypophyseal disorders
Parent terms: is a hypothalamic disease; is a endocrine system disease
Child terms with annotated genes: isolated growth hormone deficiency type IB (1); hyperpituitarism (11); inappropriate ADH syndrome (2); Pituitary Neoplasms (13); hypopituitarism (16); diabetes insipidus (22)
Evidence codes: IEA electronic annotation

Associated genes (5):
- gsa-1 (Guanine nucleotide-binding protein G(s) subunit alpha): implicated via orthology, IEA based on GNAS (Hsa)
- hrpk-1 (Heterogeneous nuclear ribonucleoprotein K homolog): marker via orthology, IEA based on Hnrnpk (Rno)
- lin-35 (Retinoblastoma-like protein homolog lin-35): marker via orthology, IEA based on Rb1 (Rno)
- pkc-2 (Protein kinase C;Protein kinase C-like 2): implicated via orthology, IEA based on PRKCA (Hsa)
- rsp-3 (putative splicing factor, arginine/serine-rich 3): marker via orthology, IEA based on SRSF1 (Hsa)

Further genes annotated to more specific terms (59):
abts-1, aipr-1, aqp-2, aqp-3, aqp-7, asic-1, asic-2, C32D5.12, cat-2, ceh-14, ceh-37, ceh-54, cisd-1, cki-1, cki-2, clh-3, dat-1, dbl-1, deg-1, del-1, del-4, dhrr-1, dna-2, dop-2, eif-2gamma,
gex-2, grk-2, hid-1, let-23, mec-10, mec-4, mrp-1, mrp-2, mthf-1, npr-8, ntr-1, ntr-2, pgrn-1, prps-1, ptl-1, rfp-1, sax-3, sbt-1, sdha-1, sdha-2, sir-2.1, sox-2, srdf-2.1, srdf-2.2, stim-1,
tbx-8, tra-1, ttx-1, unc-105, unc-42, unc-8, usp-50, ZK1251.3, ztf-14
